hereditary spastic paraplegia 79B
Caenorhabditis elegans, Alliance of Genome Resources disease annotations

A hereditary spastic paraplegia characterized by onset of spastic paraplegia and optic atrophy in the first decade of life that has material basis in homozygous or compound heterozygous mutation in the UCHL1 gene on chromosome 4p13.

Identifier: DOID:0112344
Synonyms: autosomal recessive spastic paraplegia 79B; early-onset progressive neurodegeneration-blindness-ataxia-spasticity syndrome; NDGOA; neurodegeneration with optic atrophy, childhood-onset; SPG79B
Parent terms: is a autosomal recessive disease; is a hereditary spastic paraplegia
Evidence codes: IEA electronic annotation

Associated genes (3):
- ubh-1 (Ubiquitin carboxyl-terminal hydrolase): implicated via orthology, IEA based on UCHL1 (Hsa)
- ubh-2 (Ubiquitin carboxyl-terminal hydrolase): implicated via orthology, IEA based on UCHL1 (Hsa)
- ubh-3 (Ubiquitin carboxyl-terminal hydrolase): implicated via orthology, IEA based on UCHL1 (Hsa)
